Organism: Homo sapiens
Source: Harmonizome dataset InterPro Predicted Protein Domain Annotations
Set type: protein domain
Association: protein-protein domain associations by sequence similarity to domain signatures
Measurement: association by computational motif search

Genes (16):
ALDH1A2 ALDH1L1 ALDH2 ALDH3A1 ALDH8A1 ALDH4A1 ALDH9A1 ALDH5A1 ALDH1B1 ALDH3A2 ALDH1A1 ALDH1L2 ALDH3B1 ALDH7A1 ALDH1A3 ALDH3B2

Gene set: Aldehyde dehydrogenase, glutamic acid active site
Link: https://www.ebi.ac.uk/interpro/entry/IPR029510
